sultiame
Homo sapiens, DrugCentral

Targets (4):
- CA1 (carbonic anhydrase 1): pKi 6.43; enzyme
- CA2 (carbonic anhydrase 2): pKi 8.05; enzyme
- CA6 (carbonic anhydrase 6): pKi 6.87; enzyme
- CA9 (carbonic anhydrase 9): pKi 7.37; enzyme
